PMC3076281 F2
Homo sapiens, Enrichr library PFOCR Pathways 2023

Study: PMC3076281
Set type: genes read from a pathway figure of a published paper
Resource: https://pfocr.wikipathways.org/

Genes (9):
TRADD, XIAP, FADD, BAX, DIABLO, FAS, TNF, BAD, BID
